Phenotype: absent gall bladder
Species: Xenopus laevis
Database: Xenbase phenotype annotations
Description: Absence of gall bladder.
Identifier: XPO:0103284
Synonyms: missing gall bladder

Genes whose perturbation gives this phenotype (2):
- atp4a.L (ATPase H+/K+ transporting subunit alpha L homeolog): morpholino injection PMID:22832275
- atp4a.S (ATPase H+/K+ transporting subunit alpha S homeolog): morpholino injection PMID:22832275
